GO term: glycogen phosphorylase activity
Species: Candidozyma auris
Database: Gene Ontology annotations
Description: Catalysis of the reaction: glycogen + phosphate = maltodextrin + alpha-D-glucose 1-phosphate.
Identifier: GO:0008184
Parent terms: is a 1,4-alpha-oligoglucan phosphorylase activity
Aspect: molecular function
Evidence codes: IEA electronic annotation

Genes annotated directly (1):
- CJI97_003351: enables, IEA
